Organism: Homo sapiens
Source: miEAA, miRPathDB Reactome mature

microRNAs (35):
- hsa-miR-99a-5p
- hsa-miR-1180-3p
- hsa-miR-17-3p
- hsa-miR-186-5p
- hsa-miR-1250-5p
- hsa-miR-16-5p
- hsa-miR-877-5p
- hsa-miR-18a-3p
- hsa-miR-615-3p
- hsa-miR-22-3p
- hsa-miR-4748
- hsa-let-7a-5p
- hsa-miR-494-5p
- hsa-miR-331-3p
- hsa-miR-125b-5p
- hsa-miR-193b-3p
- hsa-miR-92a-3p
- hsa-miR-744-5p
- hsa-miR-410-5p
- hsa-miR-323b-5p
- hsa-miR-4464
- hsa-miR-324-3p
- hsa-miR-484
- hsa-miR-652-3p
- hsa-miR-766-3p
- hsa-miR-149-5p
- hsa-miR-4433a-5p
- hsa-miR-423-3p
- hsa-miR-6717-5p
- hsa-miR-31-5p
- hsa-miR-100-5p
- hsa-miR-6828-3p
- hsa-miR-1260b
- hsa-miR-488-3p
- hsa-miR-4477a

microRNA set: Formation of a pool of free 40S subunits
